Organism: Xenopus laevis
Source: Gene Ontology annotations
Aspect: molecular function
Evidence codes: IEA electronic annotation

Genes annotated directly (2):
- gmfg.S (glia maturation factor, gamma S homeolog): enables, IEA
- gmfb.L (glia maturation factor, beta L homeolog): enables, IEA

GO term: Arp2/3 complex binding
Binding to an Arp2/3 complex, a protein complex that contains two actin-related proteins, Arp2 and Arp3, and five novel proteins (ARPC1-5).
Identifier: GO:0071933
Parent terms: is a protein-containing complex binding
